hypercholesterolemia
Homo sapiens, Harmonizome dataset HPO Gene-Disease Associations

An increased concentration of cholesterol in the blood. (Human Phenotype Ontology, HP_0003124)

Link: http://compbio.charite.de/hpoweb/showterm?id=HP:0003124
Set type: phenotype
Association: gene-phenotype associations by mapping disease genes to disease phenotypes
Measurement: association by data aggregation

Genes (17):
- ABCG5 (ATP binding cassette subfamily G member 5)
- ABCG8 (ATP binding cassette subfamily G member 8)
- APOB (apolipoprotein B)
- APOE (apolipoprotein E)
- APTX (aprataxin)
- CAV1 (caveolin 1)
- DYRK1B (dual specificity tyrosine phosphorylation regulated kinase 1B)
- JAG1 (jagged canonical Notch ligand 1)
- LDLRAP1 (low density lipoprotein receptor adaptor protein 1)
- LIPA (lipase A, lysosomal acid type)
- LPL (lipoprotein lipase)
- OCRL (OCRL inositol polyphosphate-5-phosphatase)
- PCSK9 (proprotein convertase subtilisin/kexin type 9)
- PHKA2 (phosphorylase kinase regulatory subunit alpha 2)
- RAI1 (retinoic acid induced 1)
- SLC25A13 (solute carrier family 25 member 13)
- TTPA (alpha tocopherol transfer protein)
